arteritis
Homo sapiens, Harmonizome dataset GeneRIF Biological Term Annotations

Arterial inflammation. (Human Phenotype Ontology, HP_0012089)

Set type: biological term
Association: gene-biological term associations from literature-supported statements describing functions of genes
Measurement: association by literature curation

Genes (77):
AGER BANK1 BLK C5 CCR5 CCR6 CD14 CD226 CD24 CD40 CSK CXCL5 EDN1 ESR2 HIF1A HLA-A HLA-B HLA-DPB1 HLA-DRB1 HNRNPA2B1 HSPD1 ICAM1 IFNG IFNGR1 IL10
IL12B IL12RB2 IL13 IL17A IL18 IL1B IL1RN IL2 IL21 IL23R IL2RA IL32 IL4 IL6 IRAK1 IRF5 ITGA2B ITGB3 KLRB1 KLRK1 MECP2 MICA MIF MMP1 MMP2
MMP3 MMP9 MTHFR MX1 MYD88 NLRP1 NOS2 NOS3 PDCD1 PON1 PTPN22 PTX3 S100A12 SELE SELP STAT4 TLR2 TLR4 TLR9 TNF TNFAIP3 TNFSF9 TRAF1 TRAF6 TRD
TRG VEGFA
